# PMC5589904-41598 2017 11366 MOESM3 ESM.xls-MM649 shBRN2 UP AND DOWN-Symbol

Organism: Homo sapiens
Source: Enrichr library Rummagene signatures
Set type: gene sets mined from supplementary tables of open-access papers
Resource: https://rummagene.com/

Labelled up (67):
SLC24A5, TSPYL1, SUMF2, SPRY4, MT2A, SFRP1, TSPYL6, COASY, ISG15, PSG7, CEACAM5, TMTC3, SPOP, IFI27L1, PKM, MT1X, SHISA2, FRMD6, CYBRD1, FAT1, FCRLA, MOB4, FBXO32, YWHAE, CPVL,
MYCBP2, PSG1, SLC50A1, TGFBR2, TIMP3, TNFRSF21, TGFBR3, PSG9, PSG4, PLAUR, USP38, BIRC2, PSG8, OAS2, CEP350, COTL1, CEACAM7, SLC12A2, HPDL, CEACAM1, LRATD2, SDSL, PLSCR1, MAP7D1, IFI27,
BAZ1A, NFIC, AHNAK, CEACAM6, CAPN3, KRTAP19-3, IFITM1, IFI27L2, PRRC2C, PSG3, IFITM3, CASP1, NOX4, PSG6, IER3, NUP160, CNKSR3

Study: PMC5589904
